Organism: Homo sapiens
Source: Enrichr library Rummagene signatures
Set type: gene sets mined from supplementary tables of open-access papers
Resource: https://rummagene.com/

Labelled up (188):
GLRX, SVIP, ATP6V1A, DDX1, SNRPC, PPP1R15A, SF3B6, PSMA6, RPS20, RPN2, GCSH, MED30, TMSB10, BBLN, LSM7, RRAGD, RSL24D1, RPL39, ZFR2, RHOA, PTMA, ZDHHC12, POLR2K, PPP1R16A, TMEM38B,
CHMP3, TAF11, MLF1, TPM3, RP9, PTP4A1, CLEC11A, TMEM192, SSR1, ERP29, ERLEC1, CHMP2B, CELA3A, SERF2, SSBP1, SERTAD1, KRT8, TMEM9B, JOSD2, TUFM, THAP11, ILK, TRMT112, NDUFB4, SDHAF3,
SARNP, HSP90AA4P, ROMO1, CYCS, TARS1, GAPDH, LAPTM4A, BUD31, PRNP, STXBP2, GANAB, NDUFB7, ZNF706, CALR, CELA3B, ETFRF1, RPS6KL1, PSMB9, PSMA7, NDUFAB1, LYPLA1, HSP90AA1, HNRNPCL4, FAM219B, ING3,
MRPL22, CSTB, GNG4, SNTA1, CPT2, KRTCAP2, TIMP2, TAF9, RPL38, PIGH, RPL29, BLOC1S6, RPS3A, ASPHD1, TMEM60, SLC3A2, SNRPD1, CYSTM1, NDUFA11, AHI1, PLEKHF2, HSP90AB3P, KCTD18, RPL26, HNRNPF,
KIF1A, BRD2, ASAH1, MPC1, LAMTOR1, PET100, MRPL57, ATP5MC1, PPT1, DHRS2, DOHH, SCGB2A2, AGPAT5, CHGB, DDX18, TMEM147, MAPRE1, HNRNPCL1, DDIT3, HES6, EXOG, PDCD5, ABHD10, HSPA9, PA2G4,
COMT, NOP10, TCEAL1, LSM1, SDR39U1, HINT1, VDAC2, RHBDD2, NDFIP2, SCAMP4, CTSL, SCGB2A1, SF3B5, ATP5PB, CENPV, CAPZA2, PALLD, RPL30, UBXN4, FGFR1OP2, GOT1, RPL37, HNRNPC, HNRNPCL2, TRAF7,
DMWD, NDUFA6, MGAT4A, PEMT, HSP90AB1, WDR83OS, RNF103-CHMP3, MT-ND5, PTPRF, CTSV, BCAS2, HMGB1, CD99, RPS25, SNU13, MT-ND6, ATP5ME, TXN, CAMK2N2, RPL36A, PNMA8A, ATP5F1B, MRPL4, LOXL1, AIMP1,
TMCO1, F10, SERBP1, VKORC1, RPS23, DNAJC8, TCEAL9, MRPL47, TMED1, EIF4A2, RPL26L1, ATRAID, ACO2

Set: PMC9483809-mmc7.xlsx-Sheet1-T1D Up
Study: PMC9483809
